# autosomal dominant neurodevelopmental disorder with or without hyperkinetic movements and seizures

Organism: Xenopus laevis
Source: Alliance of Genome Resources disease annotations
Evidence codes: IEA electronic annotation

An autosomal dominant intellectual developmental disorder characterized by profound developmental delay, severe intellectual disability with absent speech, muscular hypotonia, and a hyperkinetic movement disorder that has material basis in an autosomal dominant mutation of the GRIN1 gene on chromosome 9q34.3.

Associated genes (2):
- grin1.L (glutamate ionotropic receptor NMDA type subunit 1 L homeolog): implicated via orthology, IEA based on GRIN1 (Hsa)
- grin1.S (glutamate ionotropic receptor NMDA type subunit 1 S homeolog): implicated via orthology, IEA based on GRIN1 (Hsa)

Identifier: DOID:0070038
Synonyms: autosomal dominant intellectual developmental disorder 8; autosomal dominant mental retardation 8; autosomal dominant non-syndromic intellectual disability 8; GRIN1-related disorder; MRD8; NDHMSD
Parent terms: is a autosomal dominant intellectual developmental disorder
